Organism: Danio rerio
Source: ZFIN single-gene phenotypes, by affected structure or process
Aspect: biological process

Genes whose perturbation gives this phenotype (1):
- epas1b (endothelial PAS domain protein 1b): (disrupted) WT + MO2-epas1b ZDB-PUB-110520-12; (disrupted) WT + MO1-epas1b ZDB-PUB-110520-12; (disrupted) WT + MO1-epas1b + MO4-tp53 ZDB-PUB-110520-12

Phenotype: regulation of neuron apoptotic process
Any process that modulates the occurrence or rate of cell death by apoptotic process in neurons.
Identifier: GO:0043523
Synonyms: regulation of apoptosis of neuronal cells; regulation of apoptosis of neurons; regulation of neuron programmed cell death; regulation of neuronal cell programmed cell death; regulation of programmed cell death of neuronal cells; regulation of programmed cell death, neurons
Parent terms: is a regulation of apoptotic process
Regulates: regulates neuron apoptotic process
